# vestibulocochlear nerve development

Organism: Canis lupus familiaris
Source: Gene Ontology annotations
Aspect: biological process
Evidence codes: IEA electronic annotation

The process whose specific outcome is the progression of the vestibulocochlear nerve over time, from its formation to the mature structure. This sensory nerve innervates the membranous labyrinth of the inner ear. The vestibular branch innervates the vestibular apparatus that senses head position changes relative to gravity. The auditory branch innervates the cochlear duct, which is connected to the three bony ossicles which transduce sound waves into fluid movement in the cochlea.

Genes annotated directly (1):
- NPR2 (natriuretic peptide receptor 2): involved in, IEA

Further genes annotated to more specific terms (4):
ATP8B1, NEUROG1, NRP2, TIFAB

Identifier: GO:0021562
Synonyms: acoustic nerve development; CN VIII development; cranial nerve 8 development; cranial nerve VIII development
Parent terms: is a cranial nerve development
Child terms with annotated genes: vestibulocochlear nerve maturation (1); vestibulocochlear nerve morphogenesis (4)
